# HP_SMALL_PITUITARY_GLAND

Organism: Homo sapiens
Source: MSigDB 2026.2.Hs, Human Phenotype Ontology

Small pituitary gland. An abnormally decreased size of the pituitary gland. [https://orcid.org/0000-0001-5208-3432]

Members (18):
SIM1 RBM28 RNU4-2 ZRSR2 FGF8 GTPBP2 FANCI GHSR ZFX HS6ST1 MAGEL2 MAST3 NDE1 COG2 KIAA0753 MED12 VSX1 GNB2

Exact source: HP:0012506
